increased susceptibility to hypertension
Mus musculus, Mouse Genome Informatics, Mammalian Phenotype annotations of single-gene genotypes

more likely than normal to develop sustained high blood pressure at a level that is likely to result in cardiovascular disease and/or other pathological states

Identifier: MP:0012045
Parent terms: is a hypertension

Genes whose perturbation gives this phenotype (1):
- Stox1 (storkhead box 1): Stox1<tm1Rkl>/Stox1<tm1Rkl> PMID:33301424
